nociceptive
Homo sapiens, Harmonizome dataset GeneRIF Biological Term Annotations

Set type: biological term
Association: gene-biological term associations from literature-supported statements describing functions of genes
Measurement: association by literature curation

Genes (20):
- ADRA1A (adrenoceptor alpha 1A)
- ANXA2 (annexin A2)
- CACNA1A (calcium voltage-gated channel subunit alpha1 A)
- CACNA1H (calcium voltage-gated channel subunit alpha1 H)
- CASK (calcium/calmodulin dependent serine protein kinase)
- ETV6 (ETS variant transcription factor 6)
- GABRA2 (gamma-aminobutyric acid type A receptor subunit alpha2)
- GRIN1 (glutamate ionotropic receptor NMDA type subunit 1)
- KIT (KIT proto-oncogene, receptor tyrosine kinase)
- OPRM1 (opioid receptor mu 1)
- P2RX3 (purinergic receptor P2X 3)
- SCGN (secretagogin, EF-hand calcium binding protein)
- SCN9A (sodium voltage-gated channel alpha subunit 9)
- SLC1A2 (solute carrier family 1 member 2)
- SPX (spexin hormone)
- TAC1 (tachykinin precursor 1)
- TRPA1 (transient receptor potential cation channel subfamily A member 1)
- TRPM8 (transient receptor potential cation channel subfamily M member 8)
- TRPV1 (transient receptor potential cation channel subfamily V member 1)
- TRPV2 (transient receptor potential cation channel subfamily V member 2)
